# LIMA1

Organism: Homo sapiens
Source: miEAA, NPInter mature

microRNAs (44):
hsa-miR-590-3p, hsa-miR-374a-3p, hsa-miR-3191-3p, hsa-miR-935, hsa-miR-616-3p, hsa-miR-922, hsa-miR-205-3p, hsa-miR-579-3p, hsa-miR-648, hsa-miR-379-3p, hsa-miR-1294, hsa-miR-452-3p, hsa-miR-4280, hsa-miR-1226-3p, hsa-miR-545-3p, hsa-miR-16-1-3p, hsa-miR-4303, hsa-miR-139-3p, hsa-miR-877-3p, hsa-miR-448, hsa-miR-144-3p, hsa-miR-21-3p, hsa-miR-187-3p, hsa-miR-373-3p, hsa-miR-4277,
hsa-miR-629-3p, hsa-miR-30c-1-3p, hsa-miR-411-3p, hsa-miR-186-3p, hsa-miR-136-3p, hsa-miR-934, hsa-miR-936, hsa-miR-338-3p, hsa-miR-589-3p, hsa-miR-339-5p, hsa-miR-1270, hsa-miR-491-3p, hsa-miR-30c-2-3p, hsa-miR-548c-3p, hsa-miR-2355-5p, hsa-miR-1253, hsa-miR-4255, hsa-miR-194-5p, hsa-miR-889-3p
